Organism: Mus musculus
Source: Alliance of Genome Resources curated wild-type expression (part 5 of 11)
Aspect: anatomical structure
Further genes annotated only to more specific terms: 519

Genes expressed here, continued:
- Fubp1: (TS28, RNA in situ) PMID:16602821; (TS23, RNA in situ) PMID:16602821
- Fubp3 (far upstream element (FUSE) binding protein 3): (TS22, RNA in situ) PMID:14681479
- Fuca2: (TS22, RNA in situ) PMID:14681479
- Furin: (TS28, knock-in reporter) PMID:24194600
- Fus: (TS28, western) PMID:28453628; (TS28, western) PMID:11422378
- Fut4: (TS28, RT-PCR) PMID:12626397; (TS25, RT-PCR) PMID:12626397; 2 more
- Fut9: (TS28, RT-PCR) PMID:12626397; (TS25, RT-PCR) PMID:12626397; 1 more
- Fyco1: (TS23, RNA in situ) PMID:16602821; (TS28, RNA in situ) PMID:16602821
- Fyn: (TS28, RNA in situ) PMID:9655502; (TS22, RNA in situ) PMID:14681479; 1 more
- Fzd1: (TS28, knock-in reporter); (TS28, RT-PCR)
- Fzd10: (TS28, knock-in reporter); (TS22, RNA in situ) PMID:14681479; 6 more
- Fzd2 (frizzled class receptor 2): (TS23, RNA in situ) PMID:21267068; (TS28, RNA in situ) PMID:15226823; 3 more
- Fzd3: (TS22, RNA in situ) PMID:14681479; (TS25, RNA in situ) PMID:16487141; 1 more
- Fzd4: (TS23, RNA in situ) PMID:21267068; (TS28, knock-in reporter) PMID:24194600; 1 more
- Fzd5: (TS28, RNA in situ) PMID:15226823; (TS28, knock-in reporter) PMID:24194600
- Fzd6: (TS23, RNA in situ) PMID:21267068; (TS28, RNA in situ) PMID:15226823; 3 more
- Fzd8: (TS28, knock-in reporter); (TS28, RT-PCR)
- Fzd9: (TS28, RNA in situ) PMID:15226823
- Fzr1: (TS28, western) PMID:34942119; (TS28, knock-in reporter) PMID:24194600; 1 more
- G3bp1: (TS22, RNA in situ) PMID:14681479; (TS28, knock-in reporter) PMID:24194600
- Gaa: (TS23, RNA in situ) PMID:16602821; (TS28, RNA in situ) PMID:10233847; 1 more
- Gabarapl2 (GABA type A receptor associated protein like 2): (TS28, knock-in reporter) PMID:24194600
- Gabbr1: (TS28, RNA in situ) PMID:16602821; (TS28, knock-in reporter); 2 more
- Gabpa: (TS28, northern) PMID:15656975; (TS27, RNA in situ) PMID:15618518; 2 more
- Gabpb1: (TS28, northern) PMID:15656975
- Gabra1: (TS28, RNA in situ) PMID:16602821; (TS23, RNA in situ) PMID:16602821
- Gabra3: (TS28, RT-PCR)
- Gabra4: (TS28, RT-PCR); (TS28, RT-PCR) PMID:10078620; 1 more
- Gabra6: (TS26, northern) PMID:9013788; (TS28, northern) PMID:9013788; 3 more
- Gabrb1: (TS22, RNA in situ) PMID:17953485; (TS22, RNA in situ) PMID:14681479; 1 more
- Gabrb2: (TS22, RNA in situ) PMID:17953485; (TS22, RNA in situ) PMID:14681479; 2 more
- Gabrb3: (TS28, RNA in situ) PMID:15226823
- Gabrg1: (TS23, RNA in situ) PMID:16602821; (TS28, RNA in situ) PMID:16602821
- Gabrg2: (TS23, RNA in situ) PMID:16602821; (TS28, RNA in situ) PMID:16602821
- Gabrp: (TS28, knock-in reporter)
- Gabrr2: (TS28, RNA in situ) PMID:16602821; (TS23, RNA in situ) PMID:16602821
- Gabrr3: (TS28, RNA in situ) PMID:16602821; (TS23, RNA in situ) PMID:16602821
- Gad1: (TS22, RNA in situ) PMID:14681479; (TS23, RNA in situ) PMID:14507778; 3 more
- Gad2: (TS28, RT-PCR); (TS28, RT-PCR) PMID:25322942; 2 more
- Gadd45g: (TS22, RNA in situ) PMID:14681479
- Gak: (TS23, RNA in situ) PMID:16602821; (TS28, RNA in situ) PMID:15226823; 1 more
- Gal: (TS28, RT-PCR); (TS28, RNA in situ) PMID:16602821; 1 more
- Galk1: (TS22, RNA in situ) PMID:14681479
- Galk2: (TS22, RNA in situ) PMID:14681479
- Galnt1: (TS22, RNA in situ) PMID:14681479; (TS23, RNA in situ) PMID:16602821; 1 more
- Galnt10: (TS22, RNA in situ) PMID:11278534
- Galnt17: (TS28, northern) PMID:7808217; (TS22, RNA in situ) PMID:14681479; 2 more
- Galnt18: (TS22, RNA in situ) PMID:14681479
- Galnt5: (TS28, RNA in situ) PMID:16602821; (TS23, RNA in situ) PMID:16602821
- Galnt9: (TS22, RNA in situ) PMID:14681479
- Gan: (TS28, western) PMID:21486449
- Ganab: (TS22, RNA in situ) PMID:14681479
- Gap43: (TS21, RNA in situ) PMID:12106019; (TS28, western) PMID:21518694; 7 more
- Gapdh (glyceraldehyde-3-phosphate dehydrogenase): (TS28, northern) PMID:7656403; (TS27, northern) PMID:7656403; 3 more
- Gars1: (TS22, RNA in situ) PMID:14681479
- Gart: (TS22, RNA in situ) PMID:14681479
- Gas1: (TS28, RT-PCR); (TS22, RNA in situ) PMID:21440680; 3 more
- Gas2l1: (TS28, knock-in reporter) PMID:24194600
- Gas5: (TS22, RNA in situ) PMID:14681479
- Gata2 (GATA binding protein 2): (TS22, RNA in situ) PMID:14681479
- Gata6: (TS28, RNA in situ) PMID:16602821; (TS23, RNA in situ) PMID:16602821
- Gatad2b: (TS26, western) PMID:38238293
- Gba1: (TS27, RNA in situ) PMID:11749048
- Gba2 (glucosidase beta 2): (TS23, RNA in situ) PMID:21267068
- Gbgt1: (TS22, RNA in situ) PMID:14681479
- Gbp2: (TS22, RNA in situ) PMID:14681479
- Gbx2 (gastrulation brain homeobox 2): (TS21, RNA in situ) PMID:8601031; (TS27, RNA in situ) PMID:15618518; 1 more
- Gcat: (TS22, RNA in situ) PMID:14681479
- Gcdh: (TS28, RT-PCR)
- Gcgr (glucagon receptor): (TS28, RT-PCR) PMID:8156917
- Gch1: (TS22, RNA in situ) PMID:14681479
- Gck: (TS22, RNA in situ) PMID:17626619; (TS28, RT-PCR)
- Gcm2: (TS28, RNA in situ) PMID:16602821; (TS23, RNA in situ) PMID:16602821
- Gcnt2: (TS21, RNA in situ) PMID:24105809; (TS22, RNA in situ) PMID:14681479
- Gcsam: (TS28, RT-PCR)
- Gcsh: (TS22, RNA in situ) PMID:14681479
- Gdf1: (TS28, northern) PMID:2034669; (TS22, RT-PCR) PMID:16679559
- Gdf10: (TS21, RNA in situ) PMID:17151198; (TS23, RNA in situ) PMID:17151198; 2 more
- Gdf11: (TS28, knock-in reporter) PMID:24194600; (TS28, RNA in situ) PMID:10072786
- Gdf15: (TS28, RT-PCR) PMID:10524241
- Gdi2: (TS22, RNA in situ) PMID:14681479
- Gdnf: (TS23, RNA in situ) PMID:16602821; (TS28, RNA in situ) PMID:16602821; 1 more
- Gdpd5: (TS28, RNA in situ) PMID:15226823
- Gemin2: (TS28, RNA in situ) PMID:16602821; (TS23, RNA in situ) PMID:16602821
- Get1: (TS28, knock-in reporter) PMID:24194600; (TS22, RNA in situ) PMID:12466854
- Gfap: (TS28, immunohistochemistry) PMID:23457482; (TS28, immunohistochemistry) PMID:15819996; 34 more
- Gfod1: (TS28, knock-in reporter) PMID:24194600
- Gfod2: (TS28, knock-in reporter) PMID:24194600
- Gfpt1: (TS28, knock-in reporter) PMID:24194600
- Gga1 (golgi associated, gamma adaptin ear containing, ARF binding protein 1): (TS28, knock-in reporter) PMID:24194600
- Ggt7: (TS22, RNA in situ) PMID:14681479
- Gh (growth hormone): (TS28, RT-PCR)
- Ghitm: (TS22, RNA in situ) PMID:14681479
- Ghr: (TS28, RT-PCR); (TS23, RNA in situ) PMID:16602821; 1 more
- Ghrh: (TS28, RT-PCR); (TS22, RNA in situ) PMID:14681479
- Ghrhr: (TS28, knock-in reporter) PMID:24194600
- Ghsr: (TS28, knock-in reporter) PMID:24194600
- Gimap8: (TS28, knock-in reporter) PMID:24194600
- Ginm1 (glycoprotein integral membrane 1): (TS28, knock-in reporter) PMID:24194600
- Gins1 (GINS complex subunit 1): (TS22, RNA in situ) PMID:14681479
- Gipc1: (TS28, western) PMID:10318831; (TS27, western) PMID:10318831; 1 more
- Gipc2: (TS28, western) PMID:10318831
- Gja1: (TS22, RNA in situ) PMID:14681479
- Gja4: (TS23, RNA in situ) PMID:16602821; (TS28, RNA in situ) PMID:16602821
- Gjc1: (TS28, knock-in reporter) PMID:24194600
- Gjc2: (TS28, northern) PMID:11501764
- Gjc3: (TS28, northern) PMID:11501764
- Gjd2: (TS21, RNA in situ) PMID:11117498; (TS28, northern) PMID:11501764
- Gkap1: (TS28, knock-in reporter) PMID:24194600
- Gla: (TS28, RT-PCR)
- Glce: (TS23, RNA in situ) PMID:16602821; (TS28, RNA in situ) PMID:16602821
- Gldc: (TS22, RNA in situ) PMID:14681479; (TS28, RNA in situ) PMID:16602821; 1 more
- Glg1 (golgi apparatus protein 1): (TS28, RNA in situ) PMID:15226823
- Gli1: (TS24, western) PMID:25370275; (TS28, western) PMID:25370275; 5 more
- Gli2: (TS22, RNA in situ) PMID:34767969; (TS27, RT-PCR) PMID:21937600; 5 more
- Gli3: (TS28, RNA in situ) PMID:16602821; (TS28, RNA in situ) PMID:8150204; 6 more
- Glo1: (TS23, RNA in situ) PMID:16602821; (TS28, RNA in situ) PMID:16602821
- Glp1r: (TS26, RT-PCR) PMID:8156917; (TS28, RT-PCR) PMID:8156917
- Glra2: (TS28, knock-in reporter) PMID:24194600
- Glra3: (TS28, RT-PCR)
- Glrb (glycine receptor, beta subunit): (TS22, RNA in situ) PMID:14681479
- Glrp1: (TS28, RT-PCR)
- Glrx3: (TS28, knock-in reporter) PMID:24194600
- Gls: (TS22, RNA in situ) PMID:14681479
- Glud1: (TS22, RNA in situ) PMID:14681479; (TS23, RNA in situ) PMID:16602821; 1 more
- Glul (glutamate-ammonia ligase): (TS28, knock-in reporter) PMID:17557305; (TS22, RNA in situ) PMID:14681479
- Glycam1: (TS23, RNA in situ) PMID:16602821; (TS28, RNA in situ) PMID:16602821
- Glyr1: (TS28, RNA in situ) PMID:15226823
- Gm20186: (TS22, RNA in situ) PMID:14681479
- Gm20544: (TS28, RT-PCR) PMID:36134711
- Gm30263: (TS28, RT-PCR) PMID:23040067
- Gm40264: (TS28, RT-PCR) PMID:28335007
- Gm4129: (TS23, RNA in situ) PMID:16602821; (TS28, RNA in situ) PMID:16602821
- Gm41584 (predicted gene, 41584): (TS28, RT-PCR) PMID:23040067
- Gmeb1: (TS28, RNA in situ) PMID:15226823
- Gmfg (glia maturation factor, gamma): (TS28, northern) PMID:16873721
- Gmppa: (TS28, RNA in situ) PMID:16602821; (TS23, RNA in situ) PMID:16602821
- Gmppb: (TS22, RNA in situ) PMID:14681479
- Gmpr2: (TS22, RNA in situ) PMID:14681479
- Gmps: (TS22, RNA in situ) PMID:14681479
- Gna12: (TS23, RNA in situ) PMID:16602821; (TS28, RNA in situ) PMID:16602821
- Gna13 (guanine nucleotide binding protein, alpha 13): (TS23, RNA in situ) PMID:16602821; (TS28, RNA in situ) PMID:16602821; 1 more
- Gnai2: (TS22, RNA in situ) PMID:14681479; (TS22, RT-PCR) PMID:11685543; 3 more
- Gnao1: (TS28, RT-PCR) PMID:33107105; (TS28, RT-PCR) PMID:11685543; 7 more
- Gnaq: (TS28, RT-PCR) PMID:11685543; (TS27, RT-PCR) PMID:11685543; 4 more
- Gnas: (TS28, RNA in situ) PMID:16602821; (TS23, RNA in situ) PMID:16602821
- Gnaz (guanine nucleotide binding protein, alpha z subunit): (TS28, RT-PCR) PMID:9593921; (TS28, RT-PCR) PMID:11685543; 8 more
- Gnb1: (TS28, RT-PCR); (TS27, immunohistochemistry) PMID:11685543; 1 more
- Gnb1l: (TS28, RT-PCR) PMID:14614146
- Gnb2: (TS27, immunohistochemistry) PMID:11685543; (TS28, immunohistochemistry) PMID:11685543
- Gnb5: (TS28, knock-in reporter) PMID:24194600
- Gne (glucosamine (UDP-N-acetyl)-2-epimerase/N-acetylmannosamine kinase): (TS23, RNA in situ) PMID:10103025
- Gng13: (TS28, RNA in situ) PMID:33057964; (TS28, knock-in reporter) PMID:24194600; 1 more
- Gng2: (TS28, immunohistochemistry) PMID:11685543; (TS27, immunohistochemistry) PMID:11685543
- Gng5: (TS27, immunohistochemistry) PMID:11685543; (TS28, immunohistochemistry) PMID:11685543
- Gng7: (TS27, immunohistochemistry) PMID:11685543; (TS23, RNA in situ) PMID:16602821; 2 more
- Gnpat: (TS22, RNA in situ) PMID:14681479
- Gnpda2: (TS28, knock-in reporter) PMID:24194600
- Gnpnat1: (TS22, RNA in situ) PMID:14681479
- Golga2: (TS28, western) PMID:20568244
- Golga4: (TS22, RNA in situ) PMID:14681479
- Golga7: (TS28, knock-in reporter) PMID:24194600
- Gorasp2: (TS28, RNA in situ) PMID:15226823
- Gosr2: (TS28, knock-in reporter) PMID:24194600
- Got1: (TS22, RNA in situ) PMID:14681479
- Got2 (glutamatic-oxaloacetic transaminase 2, mitochondrial): (TS22, RNA in situ) PMID:14681479
- Gp1bb: (TS28, RNA in situ) PMID:16602821; (TS23, RNA in situ) PMID:16602821
- Gp9 (glycoprotein 9 platelet): (TS28, knock-in reporter) PMID:24194600
- Gpam: (TS22, RNA in situ) PMID:14681479
- Gpatch8: (TS28, northern) PMID:9185665
- Gpc4: (TS21, RNA in situ) PMID:7657705
- Gpc6: (TS22, RNA in situ) PMID:28610618; (TS28, RT-PCR) PMID:28610618; 1 more
- Gpd2: (TS22, RNA in situ) PMID:14681479
- Gphn: (TS23, RNA in situ) PMID:16602821; (TS28, RNA in situ) PMID:16602821
- Gpi1: (TS22, RNA in situ) PMID:14681479; (TS22, RNA in situ) PMID:17626619
- Gpld1: (TS28, knock-in reporter) PMID:24194600
- Gpnmb: (TS28, knock-in reporter) PMID:24194600
- Gpr101: (TS22, RNA in situ) PMID:14681479
- Gpr137b: (TS28, knock-in reporter) PMID:24194600
- Gpr139: (TS28, knock-in reporter) PMID:24194600
- Gpr142: (TS28, knock-in reporter) PMID:24194600
- Gpr151: (TS28, RT-PCR); (TS28, knock-in reporter)
- Gpr155: (TS28, RNA in situ) PMID:20537985
- Gpr158 (G protein-coupled receptor 158): (TS28, knock-in reporter) PMID:24194600; (TS28, RT-PCR) PMID:28851741; 2 more
- Gpr17: (TS28, knock-in reporter) PMID:24194600
- Gpr176: (TS28, knock-in reporter) PMID:24194600
- Gpr183: (TS23, RNA in situ) PMID:16602821; (TS28, RNA in situ) PMID:16602821
- Gpr19: (TS28, knock-in reporter); (TS28, RT-PCR)
- Gpr20: (TS28, knock-in reporter) PMID:24194600
- Gpr22: (TS28, knock-in reporter) PMID:24194600
- Gpr26: (TS22, RNA in situ) PMID:17363172
- Gpr3: (TS28, RT-PCR); (TS28, knock-in reporter)
- Gpr37: (TS28, RNA in situ) PMID:16602821; (TS28, knock-in reporter); 2 more
- Gpr50: (TS28, RT-PCR) PMID:22860215
- Gpr6: (TS28, RNA in situ) PMID:16602821; (TS23, RNA in situ) PMID:16602821; 1 more
- Gpr63: (TS28, knock-in reporter) PMID:24194600
- Gpr65: (TS28, RT-PCR)
- Gpr83: (TS28, RT-PCR)
- Gpr85: (TS26, RNA in situ) PMID:15018813
- Gpr87: (TS28, knock-in reporter) PMID:24194600
- Gpr88: (TS22, RNA in situ) PMID:14681479
- Gprc5b (G protein-coupled receptor, family C, group 5, member B): (TS28, knock-in reporter) PMID:24194600; (TS28, RT-PCR) PMID:15677768
- Gprc5d (G protein-coupled receptor, family C, group 5, member D): (TS28, RT-PCR) PMID:15677768
- Gprin1: (TS25, RNA in situ) PMID:18729205; (TS23, RNA in situ) PMID:18729205; 1 more
- Gps1: (TS28, western) PMID:15183309
- Gpsm1 (G-protein signalling modulator 1 (AGS3-like, C. elegans)): (TS28, knock-in reporter) PMID:24194600
- Gpt: (TS22, RNA in situ) PMID:14681479
- Gpt2: (TS22, RNA in situ) PMID:14681479
- Gpx1: (TS28, knock-in reporter) PMID:24194600
- Gpx3: (TS24, RNA in situ) PMID:21948268; (TS22, immunohistochemistry) PMID:21948268; 10 more
- Gpx4: (TS28, knock-in reporter) PMID:24194600
- Gpx6: (TS22, RNA in situ) PMID:14681479
- Gpx8: (TS22, RNA in situ) PMID:14681479
- Gramd1a: (TS28, RT-PCR) PMID:30995482
- Gramd1b: (TS28, RT-PCR) PMID:30995482
- Gramd2a: (TS28, RNA in situ) PMID:15226823
- Grb2: (TS28, RT-PCR); (TS28, northern) PMID:7689150; 2 more
- Grb7: (TS27, western) PMID:20133770
- Grcc10: (TS28, knock-in reporter) PMID:24194600
- Greb1: (TS28, RNA in situ) PMID:15226823
- Grhl1: (TS28, RNA in situ) PMID:16602821; (TS23, RNA in situ) PMID:16602821
- Gria1: (TS22, RNA in situ) PMID:17953485; (TS22, RNA in situ) PMID:14681479; 1 more
- Gria2 (glutamate receptor, ionotropic, AMPA2 (alpha 2)): (TS28, RNA in situ) PMID:16602821; (TS23, RNA in situ) PMID:16602821; 1 more
- Gria3: (TS28, RT-PCR); (TS28, knock-in reporter)
- Gria4: (TS28, RT-PCR)
- Grid1: (TS23, RNA in situ) PMID:16602821; (TS28, RNA in situ) PMID:16602821; 1 more
- Grid2: (TS28, RNA in situ) PMID:36395107; (TS28, RT-PCR)
- Grik1: (TS22, RNA in situ) PMID:14681479; (TS28, knock-in reporter) PMID:24194600
- Grik2: (TS28, RT-PCR); (TS23, RNA in situ) PMID:21267068
- Grik5: (TS28, RT-PCR); (TS28, knock-in reporter)
- Grin1: (TS22, RT-PCR) PMID:16679559; (TS22, RNA in situ) PMID:14681479; 8 more
- Grin2a: (TS28, RNA in situ) PMID:16602821; (TS23, RNA in situ) PMID:16602821; 4 more
- Grin2b: (TS23, RNA in situ) PMID:16602821; (TS27, RT-PCR) PMID:18603407; 4 more
- Grin2c: (TS26, RT-PCR) PMID:18603407; (TS28, RNA in situ) PMID:16602821; 4 more
- Grin2d: (TS28, RT-PCR) PMID:18603407; (TS27, RT-PCR) PMID:18603407; 1 more
- Grin3a: (TS28, knock-in reporter) PMID:24194600
- Grin3b: (TS23, RNA in situ) PMID:16602821; (TS28, RNA in situ) PMID:16602821
- Grk2: (TS28, RNA in situ) PMID:16602821; (TS23, RNA in situ) PMID:16602821
- Grk3: (TS28, RNA in situ) PMID:16602821; (TS23, RNA in situ) PMID:16602821
- Grk5: (TS28, knock-in reporter); (TS28, RT-PCR)
- Grm1: (TS22, RNA in situ) PMID:14681479; (TS22, RNA in situ) PMID:17953485; 5 more
- Grm3: (TS28, knock-in reporter); (TS28, knock-in reporter) PMID:24194600; 5 more
- Grm4: (TS28, RNA in situ) PMID:16602821; (TS23, RNA in situ) PMID:16602821
- Grm5: (TS23, RNA in situ) PMID:16602821; (TS28, RNA in situ) PMID:16602821
- Grm7: (TS28, RT-PCR); (TS28, knock-in reporter)
- Grm8: (TS28, RNA in situ) PMID:16602821; (TS28, RT-PCR); 1 more
- Grn: (TS28, knock-in reporter) PMID:20737593; (TS28, immunohistochemistry) PMID:20737593; 1 more
- Grtp1: (TS28, RNA in situ) PMID:16602821; (TS23, RNA in situ) PMID:16602821
- Gsc2: (TS28, RNA in situ) PMID:16602821; (TS23, RNA in situ) PMID:16602821
- Gsdme: (TS28, RT-PCR)
- Gsk3a: (TS23, RNA in situ) PMID:16602821; (TS28, RNA in situ) PMID:16602821
- Gsk3b: (TS23, RNA in situ) PMID:16602821; (TS23, RNA in situ) PMID:21267068; 5 more
- Gsn: (TS23, RNA in situ) PMID:16602821; (TS28, RNA in situ) PMID:16602821
- Gsta4: (TS22, RNA in situ) PMID:14681479
- Gstm2: (TS22, RNA in situ) PMID:14681479; (TS28, RNA in situ) PMID:16602821; 1 more
- Gstm4: (TS22, RNA in situ) PMID:14681479
- Gstm5 (glutathione S-transferase, mu 5): (TS22, RNA in situ) PMID:14681479
- Gstm7: (TS23, RNA in situ) PMID:16602821; (TS28, RNA in situ) PMID:16602821; 1 more
- Gstp1: (TS23, RNA in situ) PMID:16602821; (TS28, RNA in situ) PMID:16602821
- Gstt2: (TS28, RT-PCR)
- Gsx1: (TS28, RT-PCR); (TS22, RNA in situ) PMID:14681479; 3 more
- Gtf2e1: (TS22, RNA in situ) PMID:14681479
- Gtf2i: (TS27, RNA in situ) PMID:15618518
- Gtf2ird1: (TS27, immunohistochemistry) PMID:12971990; (TS21, immunohistochemistry) PMID:12971990; 5 more
- Gtf3c2: (TS22, RNA in situ) PMID:14681479
- Gtpbp2: (TS28, RNA in situ) PMID:16602821; (TS23, RNA in situ) PMID:16602821
- Guca1a: (TS23, RNA in situ) PMID:16602821; (TS28, RNA in situ) PMID:16602821
- Gucy1a1 (guanylate cyclase 1, soluble, alpha 1): (TS22, RNA in situ) PMID:14681479
- Gucy1b1: (TS22, RNA in situ) PMID:14681479
- Guk1: (TS22, RNA in situ) PMID:14681479
- Gusb: (TS22, RNA in situ) PMID:14681479
- Gyg1: (TS28, knock-in reporter) PMID:24194600
- Gys1: (TS22, RNA in situ) PMID:14681479
- H13: (TS23, RNA in situ) PMID:24063864
- H1f10: (TS28, knock-in reporter) PMID:24194600
- H2-Aa: (TS23, RNA in situ) PMID:16602821; (TS28, RNA in situ) PMID:16602821
- H2-D1: (TS28, RT-PCR); (TS28, RT-PCR) PMID:18416856
- H2-DMa: (TS28, RT-PCR)
- H2-DMb1: (TS28, RT-PCR)
- H2-K1: (TS28, RT-PCR) PMID:18416856
- H2-M2: (TS28, RT-PCR) PMID:18416856
- H2-M3: (TS24, RNA in situ) PMID:26040564; (TS28, RT-PCR) PMID:18416856
- H2-Q1: (TS28, RT-PCR) PMID:18416856
- H2-Q10 (histocompatibility 2, Q region locus 10): (TS28, RT-PCR) PMID:18416856
- H2-Q2: (TS28, RT-PCR) PMID:18416856
- H2-Q4: (TS28, RT-PCR) PMID:18416856
- H2-Q5: (TS28, RT-PCR) PMID:18416856
- H2-Q6: (TS28, RT-PCR) PMID:18416856
- H2-Q7: (TS28, RT-PCR) PMID:18416856
- H2-T11-ps: (TS28, RT-PCR) PMID:18416856
- H2-T13: (TS28, RT-PCR) PMID:18416856
- H2-T22: (TS28, RT-PCR) PMID:18416856
- H2-T23 (histocompatibility 2, T region locus 23): (TS28, RT-PCR) PMID:18416856
- H2-T24: (TS28, RT-PCR) PMID:18416856
- H2-T27: (TS28, RT-PCR) PMID:18416856
- H2bc4: (TS22, RNA in situ) PMID:14681479
- H3c2: (TS28, RT-PCR) PMID:26159997
- H3c6: (TS28, RT-PCR) PMID:26159997
- H3f3a: (TS28, RT-PCR) PMID:26159997
- H3f3b: (TS28, RT-PCR) PMID:26159997; (TS28, knock-in reporter) PMID:24194600
- Habp4: (TS28, RNA in situ) PMID:16602821; (TS23, RNA in situ) PMID:16602821
- Hacd3: (TS28, RNA in situ) PMID:16602821; (TS23, RNA in situ) PMID:16602821
- Hacd4: (TS28, RNA in situ) PMID:16602821; (TS23, RNA in situ) PMID:16602821
- Hace1: (TS28, RNA in situ) PMID:16602821; (TS23, RNA in situ) PMID:16602821
- Hacl1: (TS28, RNA in situ) PMID:16602821; (TS23, RNA in situ) PMID:16602821; 1 more
- Hadh: (TS28, RT-PCR)
- Hadha: (TS22, RNA in situ) PMID:14681479
- Hagh: (TS22, RNA in situ) PMID:14681479
- Hap1: (TS28, northern) PMID:10713390; (TS22, RNA in situ) PMID:14681479; 1 more
- Hapln1: (TS28, knock-in reporter) PMID:24194600
- Hars1: (TS22, RNA in situ) PMID:14681479; (TS28, RT-PCR)
- Has2: (TS22, RNA in situ) PMID:14681479
- Haus6: (TS22, RNA in situ) PMID:14681479
- Hbb-bs: (TS28, RNA in situ) PMID:16602821; (TS23, RNA in situ) PMID:16602821
- Hbp1: (TS23, RNA in situ) PMID:21267068; (TS28, RNA in situ) PMID:15226823
- Hccs: (TS28, RT-PCR)
- Hcfc2: (TS28, RNA in situ) PMID:16602821; (TS23, RNA in situ) PMID:16602821
- Hck: (TS23, immunohistochemistry)
- Hcrt: (TS28, RNA in situ) PMID:16602821; (TS23, RNA in situ) PMID:16602821
- Hcrtr1: (TS28, RT-PCR)
- Hdac1: (TS28, immunohistochemistry) PMID:18651664; (TS23, RNA in situ) PMID:16602821; 2 more
- Hdac10: (TS28, RNA in situ) PMID:16602821; (TS23, RNA in situ) PMID:16602821; 2 more
- Hdac2: (TS28, RNA in situ) PMID:16602821; (TS27, RNA in situ) PMID:15618518; 2 more
- Hdac3: (TS23, RNA in situ) PMID:16602821; (TS28, RNA in situ) PMID:16602821
- Hdac5: (TS28, RNA in situ) PMID:16602821; (TS23, RNA in situ) PMID:16602821
- Hdac6 (histone deacetylase 6): (TS28, RNA in situ) PMID:16602821; (TS23, RNA in situ) PMID:16602821
- Hddc3: (TS28, knock-in reporter) PMID:24194600; (TS28, RNA in situ) PMID:16602821; 1 more
- Hdhd2: (TS27, RT-PCR) PMID:21937600
- Hecw1: (TS22, RNA in situ) PMID:14681479
- Heg1: (TS28, knock-in reporter) PMID:24194600
- Hemgn: (TS28, knock-in reporter) PMID:24194600
- Hepacam: (TS22, RNA in situ) PMID:17953485; (TS22, RNA in situ) PMID:14681479
- Herc2: (TS28, knock-in reporter) PMID:27528230; (TS28, western) PMID:27528230
- Herc3: (TS23, RNA in situ) PMID:16602821; (TS28, RNA in situ) PMID:16602821
- Herpud2: (TS28, knock-in reporter) PMID:24194600
- Hes1: (TS28, RNA in situ) PMID:16602821; (TS23, RNA in situ) PMID:16602821; 1 more
- Hes3: (TS24, RNA in situ) PMID:9152013; (TS22, RNA in situ) PMID:14681479; 1 more
- Hes5: (TS27, RNA in situ) PMID:15618518; (TS28, RNA in situ) PMID:16602821; 3 more
- Hes6: (TS28, RNA in situ) PMID:16602821; (TS23, RNA in situ) PMID:16602821; 3 more
- Hes7: (TS27, RNA in situ) PMID:15618518
- Hexb: (TS28, knock-in reporter) PMID:24194600; (TS22, RNA in situ) PMID:14681479; 1 more
- Hey1 (hairy/enhancer-of-split related with YRPW motif 1): (TS23, RNA in situ) PMID:10415358; (TS27, RNA in situ) PMID:15618518
- Heyl: (TS28, knock-in reporter) PMID:24194600
- Hgf: (TS28, RT-PCR); (TS23, RNA in situ) PMID:16602821; 2 more
- Hgh1: (TS28, RNA in situ) PMID:16602821; (TS23, RNA in situ) PMID:16602821
- Hgsnat (heparan-alpha-glucosaminide N-acetyltransferase): (TS23, RNA in situ) PMID:16602821; (TS28, RNA in situ) PMID:16602821
- Hhex: (TS23, RNA in situ) PMID:16602821; (TS28, RNA in situ) PMID:16602821
- Hhip: (TS21, RT-PCR) PMID:28560839
- Hhipl1: (TS28, knock-in reporter) PMID:24194600
- Hibadh (3-hydroxyisobutyrate dehydrogenase): (TS28, knock-in reporter) PMID:24194600; (TS28, RNA in situ) PMID:16602821
- Hic1: (TS28, RT-PCR) PMID:21309068
- Hif1a: (TS23, RNA in situ) PMID:16602821; (TS28, RNA in situ) PMID:16602821
- Higd2a: (TS28, knock-in reporter) PMID:24194600
- Hint1: (TS28, northern) PMID:9770345
- Hip1r: (TS23, RNA in situ) PMID:24712472; (TS21, RNA in situ) PMID:24712472; 1 more
- Hipk2: (TS22, RNA in situ) PMID:14681479
- Hira: (TS28, northern) PMID:9063745; (TS23, RNA in situ) PMID:16602821; 5 more
- Hirip3: (TS28, knock-in reporter) PMID:24194600
- Hivep2: (TS28, northern) PMID:14624490
- Hk1: (TS22, RNA in situ) PMID:17626619; (TS22, RNA in situ) PMID:14681479
- Hk2: (TS22, RNA in situ) PMID:14681479; (TS22, RNA in situ) PMID:17626619
- Hk3: (TS22, RNA in situ) PMID:17626619
- Hkdc1: (TS22, RNA in situ) PMID:14681479
- Hmbs: (TS28, knock-in reporter) PMID:24194600
- Hmg20a: (TS27, RNA in situ) PMID:15618518
- Hmg20b: (TS28, northern) PMID:10486208
- Hmga1: (TS28, knock-in reporter) PMID:24194600; (TS22, RNA in situ) PMID:21440680
- Hmgb1: (TS27, RNA in situ) PMID:15618518
- Hmgb2: (TS27, RNA in situ) PMID:15618518; (TS28, RNA in situ) PMID:15226823; 1 more
- Hmgb3: (TS27, RNA in situ) PMID:15618518; (TS28, RNA in situ) PMID:15226823
- Hmgcs1: (TS22, RNA in situ) PMID:14681479
- Hmgn1 (high mobility group nucleosomal binding domain 1): (TS22, RNA in situ) PMID:12466854; (TS22, RNA in situ) PMID:14681479
- Hmgn2: (TS28, knock-in reporter) PMID:24194600
- Hnf1b: (TS27, RNA in situ) PMID:15618518
- Hnf4a: (TS22, RNA in situ) PMID:14681479
- Hnrnpab: (TS23, RNA in situ) PMID:16602821; (TS28, RNA in situ) PMID:16602821; 1 more
- Hnrnpd: (TS28, RNA in situ) PMID:16602821; (TS23, RNA in situ) PMID:16602821
- Hnrnpdl: (TS22, RNA in situ) PMID:14681479; (TS28, RNA in situ) PMID:16602821; 1 more
- Hnrnph3: (TS23, RNA in situ) PMID:16602821; (TS28, RNA in situ) PMID:16602821
- Hnrnpk: (TS28, northern) PMID:9185665
- Homer1: (TS28, RNA in situ) PMID:16602821; (TS23, RNA in situ) PMID:16602821; 1 more
- Homer2: (TS27, northern) PMID:10493740; (TS28, RT-PCR) PMID:18603407; 10 more
- Hopx (HOP homeobox): (TS28, RNA in situ) PMID:15967424
- Hoxa2: (TS28, RT-PCR); (TS22, RNA in situ) PMID:14681479
- Hoxa5: (TS28, RT-PCR)
- Hoxa7: (TS27, RNA in situ) PMID:15618518
- Hoxa9: (TS28, RNA in situ) PMID:16602821; (TS27, RNA in situ) PMID:15618518; 1 more
- Hoxb5: (TS28, RNase protection) PMID:1989904; (TS28, RT-PCR)
- Hoxb6: (TS27, RNA in situ) PMID:15618518; (TS28, RT-PCR)
- Hoxc5: (TS28, RNA in situ) PMID:16602821; (TS23, RNA in situ) PMID:16602821
- Hoxd11: (TS22, RNA in situ) PMID:14681479
- Hoxd3: (TS28, RT-PCR)
- Hpcal4: (TS28, knock-in reporter) PMID:24194600
- Hprt1 (hypoxanthine phosphoribosyltransferase 1): (TS23, RNA in situ) PMID:16602821; (TS28, RNA in situ) PMID:16602821
- Hr: (TS22, RT-PCR) PMID:16679559
- Hras: (TS22, RT-PCR) PMID:16679559
- Hs3st1: (TS27, RT-PCR) PMID:15944372; (TS22, RNA in situ) PMID:14681479; 1 more
- Hs3st2: (TS27, RT-PCR) PMID:15944372; (TS22, RNA in situ) PMID:14681479; 1 more
- Hs3st3b1: (TS28, RT-PCR) PMID:15944372; (TS27, RT-PCR) PMID:15944372
- Hs3st4: (TS27, RT-PCR) PMID:15944372; (TS28, RT-PCR) PMID:15944372
- Hs6st1: (TS27, RT-PCR) PMID:15944372; (TS22, RNA in situ) PMID:14681479; 1 more
- Hs6st2: (TS27, RT-PCR) PMID:15944372; (TS28, RT-PCR) PMID:15944372
- Hs6st3: (TS23, RNA in situ) PMID:21267068; (TS28, RT-PCR) PMID:15944372; 2 more
- Hsd11b2: (TS22, RNA in situ) PMID:14681479
- Hsd17b10: (TS22, RNA in situ) PMID:14681479
- Hsd3b1: (TS22, RNA in situ) PMID:14681479
- Hsd3b4 (hydroxy-delta-5-steroid dehydrogenase, 3 beta- and steroid delta-isomerase 4): (TS22, RNA in situ) PMID:14681479
- Hsd3b6: (TS22, RNA in situ) PMID:14681479
- Hsd3b8: (TS22, RNA in situ) PMID:14681479
- Hsd3b9: (TS22, RNA in situ) PMID:14681479
- Hsf1: (TS28, knock-in reporter) PMID:24194600
- Hsf2: (TS28, knock-in reporter) PMID:24194600
- Hsf4: (TS28, knock-in reporter) PMID:24194600
- Hsp90aa1: (TS28, western) PMID:20568244
- Hsp90ab1: (TS23, RNA in situ) PMID:16602821; (TS28, RNA in situ) PMID:16602821
- Hsp90b1: (TS25, RT-PCR) PMID:24694561; (TS27, RT-PCR) PMID:24694561; 1 more
- Hspa12a (heat shock protein family A (Hsp70) member 12A): (TS28, RNA in situ) PMID:16602821; (TS23, RNA in situ) PMID:16602821
- Hspa12b: (TS23, RNA in situ) PMID:16602821; (TS28, RNA in situ) PMID:16602821
- Hspa1l: (TS28, RT-PCR)
- Hspa4l: (TS28, RT-PCR)
- Hspa5: (TS25, RT-PCR) PMID:24694561; (TS28, knock-in reporter) PMID:24194600; 5 more
- Hspb1: (TS28, RT-PCR)
- Hspb3: (TS28, knock-in reporter) PMID:24194600
- Hspb7: (TS22, RNA in situ) PMID:14681479
- Hspb8: (TS22, RNA in situ) PMID:14681479
- Hspg2: (TS28, RT-PCR)
- Hsph1: (TS28, RT-PCR)
- Htr1a: (TS28, RT-PCR); (TS28, RNA in situ) PMID:16602821
- Htr1b: (TS28, knock-in reporter) PMID:24194600; (TS28, RT-PCR); 2 more
- Htr1d: (TS23, RNA in situ) PMID:16602821; (TS28, RT-PCR); 1 more
- Htr1f: (TS28, RT-PCR); (TS28, RNA in situ) PMID:16602821; 3 more
- Htr2a: (TS23, RNA in situ) PMID:16602821; (TS28, RT-PCR); 1 more
- Htr2b: (TS28, RNA in situ) PMID:16602821; (TS23, RNA in situ) PMID:16602821; 2 more
- Htr2c: (TS28, RT-PCR)
- Htr3a: (TS23, RNA in situ) PMID:16602821; (TS28, RT-PCR); 1 more
- Htr4: (TS23, RNA in situ) PMID:16602821; (TS28, RNA in situ) PMID:16602821; 1 more
- Htr5a: (TS28, knock-in reporter); (TS28, RNA in situ) PMID:16602821; 2 more
- Htr5b: (TS28, RT-PCR); (TS23, RNA in situ) PMID:16602821; 1 more
- Htr7 (5-hydroxytryptamine (serotonin) receptor 7): (TS28, RT-PCR); (TS28, knock-in reporter); 1 more
- Htra2: (TS28, knock-in reporter) PMID:24194600
- Hunk: (TS22, RNA in situ) PMID:12466854
- Hus1: (TS28, northern) PMID:10395797
- Iars2: (TS22, RNA in situ) PMID:14681479
- Ica1 (islet cell autoantigen 1): (TS28, knock-in reporter) PMID:24194600
- Icam2: (TS23, RNA in situ) PMID:16602821; (TS28, RNA in situ) PMID:16602821
- Icmt: (TS28, northern) PMID:12105862
- Id1: (TS28, RT-PCR); (TS28, northern) PMID:8989525; 4 more
- Id2: (TS25, RNA in situ) PMID:8224536; (TS28, RNA in situ) PMID:15226823; 5 more
- Id3: (TS27, RNA in situ) PMID:15618518
- Id4: (TS25, RNA in situ) PMID:7547505; (TS22, RNA in situ) PMID:7547505; 1 more
- Ide: (TS22, RNA in situ) PMID:14681479
- Idh1: (TS22, RNA in situ) PMID:14681479
- Idh2: (TS28, knock-in reporter) PMID:24194600; (TS22, RNA in situ) PMID:17626619; 1 more
- Idh3a: (TS22, RNA in situ) PMID:17626619; (TS22, RNA in situ) PMID:14681479
- Idh3b: (TS22, RNA in situ) PMID:14681479; (TS22, RNA in situ) PMID:17626619

Structure: cerebellum
Identifier: EMAPA:17787
Parent terms: part of metencephalon alar plate
Child terms with annotated genes: cerebellum intraventricular portion (20); rest of cerebellum (632); cerebellum dorsal part (4); cerebellum lateral part (7); cerebellum layer (1321); cerebellum vermis (37); cerebellar hemisphere (12); cerebellum lobe (10); cerebellum white matter (159); cerebellum Purkinje cell cluster (45); cerebellum gray matter (922); cerebellum lobule (32); cerebellum fissure (1)
